# Natural killer T (NKT) cells, Retina

Organism: Homo sapiens
Source: singleCellBase
Tissue: Retina

Markers, PMID 31712411 (2):
- CD2 (CD2 molecule)
- PTPRC (protein tyrosine phosphatase receptor type C)

Papers: Single-cell transcriptomics of the Human retinal pigment epithelium and choroid in health and macular degeneration
